Fenoprofen
Homo sapiens, Harmonizome dataset HMDB Metabolites of Enzymes

Propanoic acid in which one of the hydrogens at position 2 is substituted by a 3-phenoxyphenyl group. A non-steroidal anti-inflammatory drug, the dihydrate form of the calcium salt is used for the management of mild to moderate pain and for the relief of pain and inflammation associated with disorders such as arthritis. It is pharmacologically similar to aspirin, but causes less gastrointestinal bleeding. (Chemical Entities of Biological Interest Ontology, CHEBI_5004)

Link: http://www.hmdb.ca/metabolites/HMDB14713
Set type: metabolite
Association: protein-metabolite associations by manual literature curation
Measurement: association by literature curation

Genes (2):
PTGS1, PTGS2
